Organism: Homo sapiens
Source: Harmonizome dataset GeneRIF Biological Term Annotations
Set type: biological term
Association: gene-biological term associations from literature-supported statements describing functions of genes
Measurement: association by literature curation

Genes (236):
ABCB1, ABCC2, ACKR3, ADM, AHR, AKR1C3, AKT1, AMOT, AMT, APOE, AQP9, AR, BCL2, BMP2, BRCA1, BRCA2, C1QA, CALB2, CALCA, CASP8, CBS, CCN1, CCNE1, CD151, CD209,
CD320, CDH1, CDKN1A, CDKN1B, CDKN2A, CELSR1, CHAT, CHGA, CLEC1B, CLIC4, CLIP1, CNR1, COMT, CPB1, CPB2, CRPPA, CTNNB1, CTSB, CX3CL1, CX3CR1, CXCL1, CXCL12, CXCL8, CXCR2, CXCR4,
CYP1A2, CYP2C9, DACT1, DHFR, DVL2, DVL3, ECSCR, EGFL7, EMCN, EPHA2, EPHB4, ERBB2, ESAM, ESR1, F2, F5, FAAH, FBLN7, FGF1, FGF10, FGF2, FGFR3, FLNA, FLT1, FNDC5,
FOLH1, FOXO1, FOXO3, FUZ, FZD6, GAB1, GAB2, GABARAP, GAST, GC, GCH1, GDF2, GJB1, GLDC, GLI1, GPC5, GYPB, GZMB, H3-4, HBEGF, HES7, HIF1A, HOXA11, HOXA9, HOXB1,
ID1, ID3, IGF2, IL18, IL1B, IL1R1, IL2, INHA, ISL1, ITGA1, ITGA2, ITGAV, KCNE1, KDR, KIAA0586, KITLG, KLF2, LEPQTL1, LEPR, LIF, LIFR, LMAN1, LMNB1, LPAR1, LPAR3,
LRP6, MAP3K5, MAPK6, MARVELD2, MECP2, MEOX2, MICA, MID1, MIR197, MIR199A1, MIR205, MIR214, MLH1, MLN, MMP14, MMP2, MSH2, MSX2, MTHFD1, MTHFD1L, MTHFR, MTR, MTRR, NAT2, NBR1,
NCOA3, NFKB1, NKX2-1, NOS2, NOS3, NOX4, NR5A1, NTN1, NTN4, OLFM1, OLR1, ORAI1, PAK2, PAK4, PARD3, PAX3, PAX8, PDCD10, PDE6B, PDGFB, PDGFRA, PDPN, PGR, PI3, PRICKLE1,
PRKDC, PRLR, PSG1, PTCH1, PTGIS, PTGS2, PTK2, PTK7, PTPRJ, RGS16, RHOC, RHOJ, RREB1, RXYLT1, S100A4, S100B, S1PR1, SCGB1A1, SEC24B, SERPINA6, SERPINE1, SERPINF1, SFRP4, SIRT1, SLC19A1,
SLC19A2, SLIT3, SLPI, SOX10, SOX18, SP1, SPRY1, SRPX2, STAM2, STAT3, SUFU, SULT1A1, TBXT, TCN2, TEAD1, TEAD4, TEK, TERC, TFPI, TGM2, THSD7A, TIMP3, TLR10, TLR7, TLR8,
TLR9, TNFRSF11B, TNFSF11, TP53, TRADD, UCP2, VANGL1, VANGL2, VEGFA, VEGFC, ZC3H12A

Set: tube
